Increased Or Absent Distortion Product Otoacoustic Emission Threshold MP:0014406
Mus musculus, Enrichr library MGI Mammalian Phenotype Level 4 2024

Set type: genes associated with a phenotype
Resource: http://www.informatics.jax.org/

Genes (11):
Baiap2l2, Osbpl2, Tnfrsf11b, Ntrk2, Thrb, Gabrb3, Tshr, Atp2b2, Lrig1, Cib2, Kcnma1
